Organism: Homo sapiens
Source: Harmonizome dataset GO Biological Process Annotations 2023
Set type: biological process
Association: gene-biological process associations from curated gene annotations
Measurement: association by literature curation

Genes (15):
SNAP47 SYNGR2 SYNGR1 STX19 STX11 TOR1A SNAP25 PRRT2 STX1A STX3 STX2 AP3D1 SYP SNAP29 SNAP23

Gene list: synaptic vesicle membrane organization
A process that is carried out at the cellular level which results in the assembly, arrangement of constituent parts, or disassembly of the membrane surrounding a synaptic vesicle. (Gene Ontology, GO_0048499)
Link: http://amigo.geneontology.org/amigo/term/GO_0048499
